TTF1 (transcription termination factor 1)
Homo sapiens, ChEA3, ARCHS4 co-expression library

Content: the 300 genes whose expression follows the factor's most closely across public RNA-seq samples

Co-expressed genes (300):
SLIRP, SNRPF, SNRPD1, SNRPG, PCLAF, MINK1, KNOP1, HSPE1, TIMM8B, NUCB1, CHEK1, LSM5, SNRPE, HMGB1, LSM3, SSBP1, MRPS18C, ESF1, H2AZ1, SNRPB2, PET100, EXOSC8, LARP7, PPIG, SSB,
HELLS, PFDN4, SMC3, NDUFB4, EIF5B, CLSPN, GANAB, GRINA, NDUFB6, FKBP3, MRPS21, PSMA2, ATP5MK, COX7B, EEF1E1, SDF4, SEC61A1, COX16, TAOK2, SUMO1, RPF2, COX17, RBX1, FAM133B, GTF2A2,
MGAT4B, CENPW, TMEM258, ATXN7L3, PSMA4, CWC15, PLXNB2, TXNDC17, MAD2L1, TBCA, GINS2, TERF1, NDST1, RSL1D1, MRPL13, UPF3B, VRK1, BRIX1, PUM3, TRMT10C, SGO1, SRRM1, MND1, BLTP2, HAUS1,
NDUFA6, UBE2T, TRMT112, MRPL22, POLR2F, P4HB, NFE2L1, PTMA, SARNP, TBC1D9B, CENPK, CKS2, DNAJC2, PHAX, INPPL1, PNPLA6, SNRPD3, MTF2, RPL34, TMEM63B, GMNN, PPP1R9B, ATP1A1, BCCIP, PRPF40A,
MRPS17, CDC42BPB, NDUFS5, UQCR10, TLN1, MOGS, TMA7, SEM1, ACADVL, IMMP1L, RPL35A, MRPL51, TOMM5, CKS1B, POMP, UTP11, GNB2, PRRC2A, CAPN1, ISY1-RAB43, AKT1, RPP30, TPRKB, THOC2, CHPF2,
CLPTM1, LENG8, PPP1R2P6, LASP1, DNAJC8, POLR3G, POLR2K, ZNF90, PFDN2, HDLBP, TSLIG1, APH1A, GPATCH4, DNM2, TMEM259, ZBTB7B, INF2, ATP5MG, COXFA4, ADD1, U2SURP, MYH9, RAB1B, DGCR2, HMGB1P5,
NSUN5P2, RPL26L1, L1TD1, MIS18A, RAD51AP1, EIF5AL1, CIC, RPAIN, NOP10, BTBD2, CWC27, RPL38, SRP14, SNRPA1, P2RX5-TAX1BP3, PRKCSH, RAB5C, PTPA, PSMA3, FLII, ZCRB1, PDCD5, UBE2V2, PLEKHM2, NDUFAF4,
LAMP1, POU5F1B, NASP, PCNX3, MRPL47, UQCRQ, BOLA3, UQCRB, ARHGEF11, UPF1, SLC39A7, MRPL57, ANXA6, ARFGAP1, BAG6, ELOC, ATP5MF, SH3BP5L, COX7A2, SBF1, NDUFA3, MPRIP, SMC2, BUB3, COX20,
ERVMER34-1, SEC61G, COPG1, RAN, CENPN, NDUFA2, SET, RPS27L, LRP1, SNRPC, CMC2, WDTC1, OGDH, ZSWIM8, SUMO2, DDX18, GNB1, USP44, NPM1, MRPL42, MPHOSPH10, DHFR, HYPK, NDUFAB1, NDUFC2-KCTD14,
HPF1, LRP10, ZC3H7B, PKN1, NEURL4, FBRS, NOMO2, RRP15, ABR, SLC38A10, GBF1, RFC4, TFE3, UQCC2, CLSTN1, MRPL33, NSRP1, WDR1, ZFP42, SLC4A2, RFC3, ARF3, AP2A1, RRBP1, MRPL21,
SKI, CENPU, ATAD5, KIF20B, PICALM, SNRPD2, SF3B6, LAMB2, CAPNS1, CHCHD1, TIMCC, MRPL1, PAK1IP1, SRSF3, DNAJC5, ATN1, GINS4, INTS1, ANKRD52, CDC50A, PIP5K1C, TMBIM1, RPL39L, PPP1R12C, SZRD1,
MFN2, ZNF620, MCM10, APP, PRKACA, TLE5, DNAJB2, CCDC59, CAMTA2, SEC16A, CNIH4, TPCN1, UBL5, COX6A1, RNASEH2A, MPHOSPH6, ENY2, BRCA2, MAGOHB, NIBAN2, COPS9, SMG5, RAD51C, PBX2, ARHGDIA
